Organism: Canis lupus familiaris
Source: Gene Ontology annotations
Aspect: biological process
Evidence codes: IBA biological aspect of ancestor; IEA electronic annotation; ISS sequence or structural similarity

Genes annotated directly (3):
- CIAO3: involved in, IBA; IEA
- HSPA9 (heat shock protein family A (Hsp70) member 9): involved in, IBA; IEA; ISS
- NFS1 (NFS1 cysteine desulfurase): involved in, IBA; IEA

Genes annotated directly: involved in, IEA (11):
IBA57, CIAO2A, NFU1, MMS19, NDOR1, ISCU, ABCB7, HSCB, FXN, A0A8I3NLQ4, NUBPL

Genes annotated directly: involved in, IEA; IBA (8):
- CIAPIN1 (cytokine induced apoptosis inhibitor 1)
- NUBP1
- ISCA2
- LYRM4 (LYR motif containing 4)
- ISCA1
- A0A8I3Q3N7
- CIAO1
- NUBP2

Further genes annotated to more specific terms (1):
GLRX5

GO term: iron-sulfur cluster assembly
The incorporation of iron and exogenous sulfur into a metallo-sulfur cluster.
Identifier: GO:0016226
Synonyms: iron-sulphur cluster assembly
Parent terms: is a metallo-sulfur cluster assembly
Child terms with annotated genes: [2Fe-2S] cluster assembly (5); [4Fe-4S] cluster assembly (2)
